GO0045741 positive regulation of epidermal growth factor activated receptor activity
Rattus norvegicus, miEAA, miRWalk GO mature

microRNAs (3):
- rno-miR-150-5p
- rno-miR-290
- rno-miR-342-3p
